Structure: arc post V
Species: Caenorhabditis elegans
Database: WormBase anatomy annotations
Description: Embryonic cell of pedigree ABarapapapa, interface between pharynx and hypodermis, form anterior part of the buccal cavity.
Identifier: WBbt:0004567
Synonyms: ABarapapapa
Parent terms: is a posterior arcade cell; is a embryonic cell

Genes expressed here (1):
- pha-4 (Defective pharyngeal development protein 4): WBPaper00057339
